Organism: Homo sapiens
Source: Enrichr library huMAP
Set type: proteins that physically interact with the named protein or belong to its complex
Resource: http://proteincomplexes.org/

Genes (44):
CDC73 CPSF6 SRRT WTAP PPM1G SNU13 PSIP1 SRRM2 XAB2 SF3A2 RBM25 U2AF2 RBM39 SNRPD2 RANBP2 DHX15 SRSF1 LOC102724594 SF3A3 CDC5L PRPF40A DDX23 SF3A1 SF3B2 WBP11
PRPF8 CD2BP2 SRSF11 SNW1 PRPF31 SRSF9 SRRM1 DDX17 ACIN1 SNRPA1 SRSF7 SRSF6 PRPF6 PRPF19 SNRPD1 THOC2 SART1 EFTUD2 SRSF4

Gene list: SNRNP200
